regulation of hepatic stellate cell activation
Rattus norvegicus, Gene Ontology annotations

Any process that modulates the frequency, rate or extent of hepatic stellate cell activation.

Identifier: GO:2000489
Parent terms: is a regulation of cell activation
Regulates: regulates hepatic stellate cell activation
Child terms with annotated genes: negative regulation of hepatic stellate cell activation (3); positive regulation of hepatic stellate cell activation (11)
Aspect: biological process
Evidence codes: IDA direct assay

Genes annotated directly (1):
- Nr1d1 (nuclear receptor subfamily 1, group D, member 1): involved in, IDA PMID:24497272

Further genes annotated to more specific terms (14):
- Fgfr1 (Fibroblast growth factor receptor 1)
- Myb (MYB proto-oncogene, transcription factor)
- Acta2 (actin alpha 2, smooth muscle)
- Dgat1 (diacylglycerol O-acyltransferase 1)
- Gclc (glutamate-cysteine ligase, catalytic subunit)
- Mrtfa (myocardin related transcription factor A)
- Mir30a (microRNA 30a)
- Cygb (cytoglobin)
- Pdgfrb (platelet derived growth factor receptor beta)
- Lep (leptin)
- Rps6ka1 (ribosomal protein S6 kinase A1)
- Smo (smoothened, frizzled class receptor)
- Pdgfb (platelet derived growth factor subunit B)
- Ddr2 (discoidin domain receptor tyrosine kinase 2)
